Organism: Xenopus laevis
Source: Alliance of Genome Resources disease annotations
Evidence codes: IEA electronic annotation

Associated genes (2):
- atp6v1a.L (ATPase H+ transporting V1 subunit A L homeolog): implicated via orthology, IEA based on ATP6V1A (Hsa)
- atp6v1a.S (ATPase H+ transporting V1 subunit A S homeolog): implicated via orthology, IEA based on ATP6V1A (Hsa)

Disease: autosomal recessive cutis laxa type IID
An autosomal recessive cutis laxa type II classic type that is characterized by generalized skin wrinkling with sparse subcutaneous fat and dysmorphic progeroid facial featuret and that has material basis in homozygous mutation in the ATP6V1A gene on chromosome 3q13.
Identifier: DOID:0070129
Synonyms: ARCL2D; AUTOSOMAL RECESSIVE CUTIS LAXA TYPE 2D
Parent terms: is a autosomal recessive cutis laxa type II classic type
